# Kidney - Cortex Male 30-39

Organism: Homo sapiens
Source: Enrichr library GTEx Tissues V8 2023
Set type: genes expressed above or below average in a tissue or tissue sample
Resource: https://gtexportal.org/home/

Up-regulated or higher (100):
ACMSD ACY1 ACY3 AGXT2 AMACR AQP2 AQP6 ATP6V0A4 ATP6V0D2 ATP6V1G3 BBOX1 BKGD BSND CDH16 CDH6 CLCN5 CLCNKA CLCNKB CLDN16 CLDN2 CLEC18A CLEC18B CLEC18C CYS1 DCDC2
DDC DHDH DMRT2 DUSP9 EMX1 ESRRB FMO1 FOXI1 FXYD2 FXYD4 GALNT14 GGT1 HAVCR1 HNF1B HOGA1 HOXD8 IL17RB KCNJ1 KCP KIF12 KL LRP2 LY6L LYG1 MCCD1
MIOX NAT8 NPHS1 NPHS2 PAX2 PDZK1 PDZK1IP1 PKHD1 PTGER1 PTH1R RBP5 REN RIPPLY1 SLC12A1 SLC12A3 SLC13A1 SLC13A3 SLC16A4 SLC17A1 SLC17A3 SLC22A11 SLC22A12 SLC22A13 SLC22A2 SLC22A6
SLC22A8 SLC2A9 SLC34A1 SLC3A1 SLC47A2 SLC4A9 SLC5A10 SLC5A2 SLC6A13 SLC6A18 SLC7A13 SPP1 TINAG TMEM139 TMEM174 TMEM207 TMEM213 TMEM52B TMEM72 TRPV5 UGT1A9 UGT2B7 UGT3A1 UMOD UNC5CL
